# psp

Organism: Homo sapiens
Source: Harmonizome dataset GeneRIF Biological Term Annotations
Set type: biological term
Association: gene-biological term associations from literature-supported statements describing functions of genes
Measurement: association by literature curation

Genes (15):
ARTN, BPIFA2, CYP2C9, EIF2AK3, LRRK2, MAPT, MINK1, MYD88, NOS1, NR4A2, NRTN, PRKN, PSPN, TIRAP, TLR4
